Organism: Homo sapiens
Source: Harmonizome dataset GeneRIF Biological Term Annotations
Set type: biological term
Association: gene-biological term associations from literature-supported statements describing functions of genes
Measurement: association by literature curation

Genes (52):
- ADAM17 (ADAM metallopeptidase domain 17)
- APP (amyloid beta precursor protein)
- BACE2 (beta-secretase 2)
- BTN3A1 (butyrophilin subfamily 3 member A1)
- CD81 (CD81 molecule)
- CD9 (CD9 molecule)
- CDH5 (cadherin 5)
- CSF1R (colony stimulating factor 1 receptor)
- CSF3R (colony stimulating factor 3 receptor)
- DDR1 (discoidin domain receptor tyrosine kinase 1)
- EGF (epidermal growth factor)
- EGFR (epidermal growth factor receptor)
- EPHA3 (EPH receptor A3)
- EPOR (erythropoietin receptor)
- ERBB2 (erb-b2 receptor tyrosine kinase 2)
- ERBB4 (erb-b2 receptor tyrosine kinase 4)
- ETV6 (ETS variant transcription factor 6)
- FGFR2 (fibroblast growth factor receptor 2)
- FIP1L1 (factor interacting with PAPOLA and CPSF1)
- FLT1 (fms related receptor tyrosine kinase 1)
- FLT3 (fms related receptor tyrosine kinase 3)
- IGF1R (insulin like growth factor 1 receptor)
- IL27RA (interleukin 27 receptor subunit alpha)
- JAG1 (jagged canonical Notch ligand 1)
- JAK2 (Janus kinase 2)
- KCNE4 (potassium voltage-gated channel subfamily E regulatory subunit 4)
- KCNQ1 (potassium voltage-gated channel subfamily Q member 1)
- KDR (kinase insert domain receptor)
- KIT (KIT proto-oncogene, receptor tyrosine kinase)
- MAGEH1 (MAGE family member H1)
- MET (MET proto-oncogene, receptor tyrosine kinase)
- MMP9 (matrix metallopeptidase 9)
- MST1R (macrophage stimulating 1 receptor)
- MYO6 (myosin VI)
- NEO1 (neogenin 1)
- NGFR (nerve growth factor receptor)
- NOTCH1 (notch receptor 1)
- NRG1 (neuregulin 1)
- NTRK1 (neurotrophic receptor tyrosine kinase 1)
- PDGFRA (platelet derived growth factor receptor alpha)
- PIM1 (Pim-1 proto-oncogene, serine/threonine kinase)
- PLAUR (plasminogen activator, urokinase receptor)
- PMEL (premelanosome protein)
- PTH (parathyroid hormone)
- PTH1R (parathyroid hormone 1 receptor)
- PTPRZ1 (protein tyrosine phosphatase receptor type Z1)
- RET (ret proto-oncogene)
- RGMB (repulsive guidance molecule BMP co-receptor b)
- SFTPC (surfactant protein C)
- SH2B3 (SH2B adaptor protein 3)
- SLC6A3 (solute carrier family 6 member 3)
- TESC (tescalcin)

Gene set: juxtamembrane
